Organism: Schizosaccharomyces pombe
Source: PomBase single-locus phenotype annotations

Genes whose perturbation gives this phenotype (1):
- ppc89 (protein Ppc89): ppc89-L756P,I770V (amino_acid_mutation, Not assayed or wild type, microscopy) PMID:39471327

Phenotype: premature actomyosin contractile ring assembly during mitotic interphase
A cellular process phenotype observed in the vegetative growth phase of the life cycle in which actomyosin contractile ring assembly begins during interphase of the mitotic cell cycle. Contractile ring assembly normally begins during M phase.
Identifier: FYPO:0007742
Synonyms: advanced actomyosin contractile ring assembly during mitotic interphase; premature actomyosin contractile ring assembly during interphase during vegetative growth; premature actomyosin contractile ring assembly during interphase of mitotic cell cycle; premature contractile ring assembly during mitotic interphase; premature cytokinetic contractile ring assembly during mitotic interphase; premature mitotic actomyosin contractile ring assembly during mitotic interphase
Parent terms: is a premature actomyosin contractile ring assembly
